Magnocellular reticular nucleus
Mus musculus (genes given as human orthologs), Harmonizome dataset Allen Brain Atlas Adult Mouse Brain Tissue Gene Expression Profiles

Set type: tissue
Association: gene-tissue associations by differential expression of gene across tissues
Measurement: gene expression by in situ hybridization

High expression (1032):
GIGYF2, OR10J5, PNRC1, ADAMTS10, EHMT1, TMEM54, OR2T6, RPS27A, POT1, WDR45, MUC20, SLC50A1, MCM6, DNAL1, SRD5A3, HOXD10, PCNX3, PCDHGA2, TMEM170A, TUT4, VWA5B1, TAAR6, FDPS, CNOT6, SEMA4F,
FAM135A, IRAK1BP1, PARVB, TMEM17, HEATR5A, TMPRSS7, TBKBP1, PTCHD1, PHB2, PKDREJ, TMEM150C, ZCWPW1, ZNF341, PSMA8, PASK, RNF7, TMC1, TRMT10B, OR2C1, PYCR2, ACSL1, RPL28, ZC2HC1C, CCDC34, CLEC11A,
ALG2, ATP5MJ, SNX14, RTKN, P2RY14, CRH, OTOP1, SAXO1, GPR82, PSME2, RNF14, ANO2, NLRX1, DNASE1, HMMR, PTPMT1, APLP1, MSMO1, DYNC1LI2, GRAMD2B, SUMO3, GPR75, SCARB2, LYG2, FDFT1,
POU4F3, MKI67, FRS3, PLSCR5, HTT, ACAD8, POU4F1, GPR139, ABHD10, SLC2A4, GBE1, NEFL, EIF3F, SFRP4, KCNG1, GABRG1, PRPF18, LONP2, RPF1, AP1G1, DCTD, ESD, C2CD4C, CHMP1A, MPP4,
BLTP3A, PRODH2, PLCXD2, ZDHHC21, PMEL, ZNF462, RIMS4, RGS1, RAD9B, MYL12B, GPRIN2, EPHB4, CATSPERD, DPYSL4, KRTAP15-1, LYSMD3, TRAF3, METTL21C, SERPINA11, MRFAP1, FRMD4B, DPH7, COL24A1, ADAM11, CLPX,
DECR1, PRRG4, DNAH11, GPHB5, PSMD1, NFKBIE, IPO4, NUPR2, ITGAE, RPS28, TNNI3K, STX19, CD164, LIPM, PLCL1, TERF2IP, KANSL2, TENT5D, RNF151, ABHD11, WDR18, CDCA4, IGF1, UBXN1, GJD2,
IFNG, CHST6, UCK1, GCNT3, CIB2, PRKAR1A, GABRA6, HAUS2, SFN, ENO1, ZNF280C, TUBA3E, LRP11, COPS6, FHIT, MAPRE1, CCDC110, ZNF208, DAP3, PRSS35, RNF115, METTL26, PGRMC2, CBX8, ACADS,
SMIM14, ARHGAP42, SNCG, ATP6V1E1, OMG, RASSF2, S100A10, RUFY4, RFX6, PEAR1, CTF1, OR4Q3, PGM1, SLC2A5, SYCP3, C10orf62, CDC42EP5, C1QTNF9B, FBXO17, EIF4EBP3, CNDP1, AIF1, PIK3C3, NCOA4, ABTB2,
KCNMB2, SUCLG1, ARHGAP28, UPK1B, TAF1D, DNAJC6, GFPT2, SLCO3A1, IRGM, BPNT2, TRAPPC4, OASL, CUL5, PSMA5, TMEM169, CCNDBP1, ZNRD2, PURG, SH3PXD2A, RPL27A, LY6G5C, LHX5, MRGPRE, PARPBP, RBM4B,
SMIM12, ACAT2, ZNF32, CMTM4, KLF7, KCTD10, TSHR, NR0B2, BAZ2B, BCL2L1, ACTA2, PER2, POU2F3, ATP5PB, AMPD3, HDAC5, WDR72, ENGASE, PIP4P1, GBA1, CLYBL, PLA1A, GNG3, GRIN3B, TRMT13,
EMC9, DDX11, KCNK18, STAC, B3GALT1, RETN, IKBKB, NEK6, UCP3, AIPL1, SLC38A5, GNGT1, RAB29, CD3E, DSG2, TNNT2, GIN1, HDAC10, USP40, SNURF, FASTK, MLXIPL, ARID4B, TMEM184B, DPT,
HLX, MIX23, AGO2, MYO6, IL12RB1, MED19, MEIS3, SLA, ADAMTS6, TSR2, TNFRSF14, SNX27, BRD8, SETBP1, ATP7A, SLC51A, GPR45, DSC2, GORASP2, GSDMD, ASPHD2, SULT4A1, MGST2, RAB13, C16orf78,
IL10RA, FTSJ3, SEPTIN7, TJP3, KEAP1, APOC2, SLC35G2, DBNL, L3HYPDH, KIF13A, KCNA6, OR1M1, MYBPHL, FMN1, SFRP2, IRF7, OR51E1, FAM170A, IFNGR1, PDGFRL, BTNL9, PRORP, SGO2, FADS3, SMOC2,
OVCA2, SH3RF3, ACP6, ARL5A, NAA60, SUCLA2, SLC6A18, SCTR, PPP1R27, CRBN, CCDC127, CASP8AP2, CTRL, PFN1, TMC6, USO1, KLRG1, STMN4, HOXD3, ADAMTS16, JKAMP, RRAGC, TCFL5, CLSTN3, DYTN,
NACA, GNMT, CDC16, FAM170B, IL1R2, RNF222, EPB41L5, TNIP3, RBMX2, VAC14, IL17RC, BIN3, XPNPEP2, PATL2, TIMM22, SPAG9, PSENEN, SLC16A6, SLC10A5, GTSE1, ZNF408, SURF1, FJX1, ATP6AP2, RANBP1,
GPR137, KMT2C, BRCA2, KCNE3, PI4K2A, ELAPOR2, H1-8, LMNTD2, FNDC11, RTTN, OSR2, CHURC1, PSMA6, GTPBP8, CXCL3, CREM, RCBTB2, SPMAP2L, BAP1, SLC33A1, DNAJB7, DBP, ANO9, KRTCAP2, GPR183,
BTK, TAFA5, SECTM1, AURKB, CFAP68, HAND1, PARP10, FAM163A, ZFP3, OR1D2, GARNL3, DRG2, EIF3D, GBX2, MTREX, ZNF362, PABPC1, LCORL, LOC100129361, IL20RA, SLC35B4, DLX5, RBKS, EBP, GAB3,
PLET1, EGF, KRT31, SETD7, PPOX, MIA2, RAB11FIP5, AOC3, GPI, CCSER2, SAMD15, HEATR6, FLOT2, NMU, NYAP1, GSX2, CLTC, SEPTIN1, MRPL33, NPHP4, HMBOX1, RUNX1, DAD1, NXPH2, UMODL1,
SPATS1, UTP3, SGPP1, GAS1, GABARAP, KIF1A, EXOG, FSHR, WBP2NL, DCAF10, ZFHX4, ANGPTL1, CAMSAP3, SPTSSA, PLAC8, RBBP5, ST8SIA4, SKA1, LRP2BP, CREB3L1, TMEM50A, UPF3B, ZNF358, AR, SEMA3B,
CYP2E1, PSMC2, RPL7A, HAX1, BCL2L11, SLC30A9, ETNK1, CTSV, RFC3, FOXA3, CPSF2, PDK3, FAU, TRAK1, AKAP11, THTPA, CRTAC1, ZC3HAV1L, CD274, ADI1, NECAB2, TMEM60, VDAC1, SLC25A11, ACKR4,
EARS2, FGFR4, UBA2, ZBTB6, REPS1, LOC101929469, PLEKHG4, PALB2, APBB3, SNAP29, ATXN7L3, MOK, TSHZ2, PTGER4, BAZ2A, GFAP, SC5D, FOXL1, PLEKHM1, TTBK1, ACACA, INPP5F, LMX1B, THAP2, NRCAM,
GATAD1, HCRTR1, DDAH2, SGF29, C1orf74, FAM228B, TMEM41B, TMEM97, TAGLN3, DNAJC5B, HGS, OAZ2, ZNF567, MOS, IL4I1, GFRAL, SUMO1, ACLY, CWC22, RASGRP3, AKR1B1, TPH2, CSNK2B, PDK4, TPCN2,
THAP1, PRSS56, MRPL32, TMEM185B, INSIG1, RALYL, SLAMF1, SLC35F6, NUDT1, FAM76B, ESPL1, SLC22A3, ELF4, LILRB3, EPRS1, HSF2, SERINC3, SLC33A2, EFR3B, NDST2, PREB, VARS1, EDDM3B, PLIN4, OCM,
WNT8B, SYT13, TLN1, SHQ1, HSD17B2, TOR4A, PNPLA6, MCM3, ARL13A, LRRC72, ADAM19, SLC22A13, MAGEB18, COPS5, STX16, THUMPD2, COX16, LRMDA, PI4K2B, XRN2, LSM14B, RPL4, ARHGEF1, TMEM273, LMO2,
WNT7A, SNRNP35, PDCD6, SLC6A19, PLEKHS1, CD84, ZNF189, AQP9, WDR1, PSMB1, SHE, H3C8, FAM149A, EDEM1, AKAP6, CNIH1, HSPD1, GP9, CNTNAP2, NOC3L, LIMK2, RPH3A, C12orf43, HES6, CMSS1,
C1QL4, CNMD, OR4B1, CASKIN2, RCE1, ACOT8, ZNF438, RTRAF, TPT1, FLII, PPM1D, CLCN6, OSTN, SLC20A1, CLDND2, SPN, CARMIL2, ARRDC2, MSTO1, FGGY, IQSEC1, SDR16C5, ZC3H11D, IP6K2, RTN4IP1,
YAE1, VSTM4, TXNRD2, BID, SPOCK2, ALX1, SQLE, LEPROT, PARVG, KLK10, MRPL30, NOD2, PCDHB1, LDLR, DCAF8, APC2, TRAF5, PFKFB1, KCNJ12, CRABP2, AWAT1, LOC730159, EYA4, HPX, GFI1B,
BUB1, CDC50B, DUSP2, MBP, SUOX, CD164L2, FAN1, UBE3C, ANKRD33, HIKESHI, KATNA1, DNAJA1, YJU2B, SLCO6A1, MAP3K20, TRPM1, FGL2, IFT54, OXA1L, FZD5, SHD, SPOPL, TULP4, RPL23, ERP27,
AQP5, PARN, HSPA12B, TMEM204, HEMK2, PRP4K, AMOTL1, YPEL5, FRRS1, BPIFB4, KCP, SERPINA10, LCN9, SLC38A9, PRKCSH, WNT4, POF1B, LPIN1, SGSM3, VPS35L, GPHA2, NRBP1, CERT1, SLU7, ELAC2,
WDR31, IL5RA, MSH6, HES7, BNIP3L, MYH7, DMRTA1, CNIH3, TRPV1, TMUB2, FLYWCH2, ZP2, PLA2G4A, CDKN2B, MOSPD3, SYCE2, BPIFB2, RNF170, SH2D7, NSDHL, ABCA4, PPARG, GTF2B, RYK, GP2,
NDUFA2, CLDN8, PSMB7, DKK4, ZZEF1, NELFE, BRCA1, CHMP2A, ZDHHC4, TAS2R41, PPP1R3A, AGR2, EP400, NDUFA6, OR5AR1, UBE2N, XCL1, CEP95, MRPS18A, COPS7A, MKNK2, KIT, USP9X, NUCB1, PSME3,
FOXR1, EIF4G1, PSMA7, MAST4, LCA5L, RBM38, PIGW, FBXO2, CCDC32, TSPYL5, SPRYD3, MYRFL, REG1B, MC3R, SPECC1, KLF2, MANBAL, OTUB2, MGP, REEP1, MOSPD1, ZDHHC22, SOX5, LAMTOR1, PRAF2,
EFHD1, CCNB2, RHOA, APOB, CENPF, JUNB, IRAK1, ABLIM2, CD5L, COL9A1, KLHL15, CSHL1, PCSK4, TOP2A, TSPAN3, RWDD4, IL13RA1, DDB2, RPL8, FASN, RPL13A, THOC3, TMEM171, ABCD4, RAB9A,
CYB5B, SMAP2, LBX1, IQCK, SLC51B, STK3, DUOXA1, PCDHGA11, SMIM3, APLNR, PCGF3, THADA, GPN3, SEPTIN4, ATP2C2, MUM1, GREB1L, RHOG, ADCYAP1R1, SHH, JMJD8, PSMD7, WDR25, NADK2, KCNE4,
BMPR2, DPPA4, TAFAZZIN, SLC6A15, SMPDL3A, GAB1, SPINT4, SNRPN, IFI16, GTF3C5, AURKAIP1, BTN1A1, ZNF750, VEPH1, PIGF, PHB1, HDGFL2, PEX5L, KRT6B, PAK1IP1, ISOC1, REX1BD, PLK3, RNF6, ANTKMT,
LOC100505478, EIF2S2, NTF4, TNNI3, FKBP3, LYRM9, MTR, CIB3, UBR4, MED18, LRRC10B, SNX32, SMG6, CRTAP, GCAT, ZNF496, FECH, ZFYVE19, WASHC5, C9orf85, CYP4F8, ELOVL6, OGFOD3, FAM209B, HILPDA,
CDIPT, SLC7A6OS, REG3G, TCTA, GPX7, OR5J2, SRP68, TXNDC8, EEA1, ENTREP1, ELP3, ZC2HC1A, DUS4L, ORC3, ALLC, TEX28, ATP6V0A4, PTPN18, WDR55, RAP2C, SLC25A31, MLF1, COA4, ANAPC2, SYTL4,
FBXO44, ATP5MF, ANLN, ARL6IP1, IRAK3, PHYKPL, GOLGA5, TEX2, RP9, RIPPLY3, NFE2L2, RER1, SINHCAF, CELA1, BAIAP2L1, BRMS1L, RUSC2, QNG1, BIVM, ARHGAP21, ANKLE1, MINDY1, DAAM2, KLHL26, LEFTY1,
NDUFAF2, EXOC5, STBD1, SH3BGRL3, LGR5, FGFBP3, SELENOW, SLC24A4, RPL7L1, ZSWIM7, JAK1, BPIFA3, TIMM10, DDR1, TAF11, DND1, NOL3, HOXD12, NOX1, TXN, FKBP9, IL2RB, E2F2, TUBB3, MALL,
OLIG3, RHOB, EMP2, KCNJ16, AKR1D1, UGT2A3, CCDC61, TMEM63A, MAGED1, NAA80, JUN, LYZL6, UTS2B, FBXO6, EZH1, LDHD, TSR3, UBL5, HSP90AB1, PGAM1, SNX6, MAPK12, ARHGEF17, UROD, AJAP1,
RIOK1, DERA, RTL8C, TMEM125, TEX264, PIGP, VWF, HNF4A, CFAP36, DBT, SLC38A7, NOL12, USP49, MSH2, TBX15, COXFA4, DLX2, ZFX, NUS1, RBBP8, IL1B, LILRB4, RPS11, NBR1, RAB26,
ACTR1A, HSD3B1, TGFB3, FGF19, VRTN, SLC38A1, KRT35

Low expression (563):
INTS14 EDNRB FGFBP1 KIF2B CCNB3 SLC19A3 NGF LSM11 PRDM1 LRRC43 DTX4 AGBL3 TRIM38 RTBDN NUP35 TMPRSS15 RIBC2 MRPL38 DMRTC2 ADAMTS7 TMOD4 IL25 DLL4 FIGLA PAWR
RNF133 INTS6 PGLS IL10 SLC16A2 PCDHGB5 BMPR1A HSPBAP1 ETV2 ZDHHC1 SLC35A4 CDNF PLEKHH2 H2BW2 CD68 MED30 TUBGCP2 EDEM2 EMILIN1 NOBOX ARPC2 CSPG4 ACOT1 PLAT PSMC3IP
ARHGAP29 NUSAP1 SIGLEC1 POLE MMRN1 CD38 NME6 IFNLR1 HTRA3 SEMA3F TRPA1 GPBP1 ATXN3 U2AF2 ZMYND10 QRFPR TNPO3 ZDHHC24 CBFA2T3 PLAU ARK2N TMEM86A COL13A1 BPTF SLC9A2
C11orf68 SEC13 TET3 CBFA2T2 TTC5 PAX1 TGFB2 NEUROG3 ZNF335 WNT5A PCED1B SEBOX PSAP GZF1 ZSWIM4 PCDHB4 VWA3B REV1 NTN1 SERPINF2 TIAM1 UBL4B PNP RNF38 HMG20A
EFCAB6 GNB4 EED PABIR1 CHRND EFCAB14 ZBTB34 CIB4 ANKRD26 KLHL6 KCNK16 CENPE PDHA1 PIGS SNX18 WNK4 TRAPPC6A TRIL AGBL5 RAP2B PDZRN4 SLC25A29 SNX13 CERS6 ZNF239
TIGD3 WASF2 ZFAND3 FHIP2B TSNAXIP1 SOX14 CYBA SIGLECL1 CYP27B1 ZC3H12A FRMD8 TAFA2 TEX56P TRIM40 HVCN1 SRSF11 ZFP92 ANAPC1 PTPRH DNAJC28 CTDSP2 ZC3H12D MBOAT2 SNTB2 NEUROD6
LAMB1 ZYG11A USP51 GLI3 CGA LOC646862 BCAR3 OSBPL2 UBQLN1 SLC39A4 DNASE1L2 MYF6 SVEP1 CNKSR3 PLK2 TXNDC9 NID1 SYT16 ANKRD27 C19orf38 CBX1 GPR149 WIPI1 DDO ENG
RAB8B SIKE1 DDX41 RAP1B PIWIL2 DTNB DLST POU3F2 CTPS2 LTBP4 AK1 RGL2 IL23A CMKLR1 TMEM150A GIT2 PRKCD SLCO1A2 PUS7 BBIP1 TMEM138 ITPR2 FBXL14 LALBA GID8
MALT1 ANKRD45 MAP3K1 EIF2B1 UGT1A1 BANP TRIM60 RO60 PCID2 PRSS16 ABHD13 ORAI2 KLF3 FGD1 SON CDK13 PHC1 CREB3L2 RAI2 CTCF CACNA1D NOP14 CKAP4 BEND7 MTCL1
HSF5 TBC1D20 DPF3 SERPINB8 TMED10 KIRREL1 CDX1 ASRGL1 ICOS ITGB8 UBL3 BGN CUEDC1 CCIN PLXDC1 WDR19 RRS1 ITPKA MICOS13 ATAT1 ADRB1 ST8SIA2 RP1L1 ORC4 PRKG1
CHP2 STX3 OR1B1 SYNJ2 CDC42EP3 SFRP5 WWTR1 INKA1 PPIF FNDC9 CD200R1L FLOT1 SRFBP1 NFKBIZ EFNA2 GDAP1L1 KDM3A STXBP5 CCAR2 TH COPG1 NTAN1 HP RPL37 RANGAP1
KIF22 EPHX2 PEMT EVA1C C9orf78 SLC35B3 ANGEL1 BCAP29 KLHL42 CCL24 ROM1 NDFIP1 ZBTB5 SYT6 MST1 IGFBP7 NUP214 NOTO ARSI CCDC60 FBXO21 FKRP XPO5 CRYZL1 KLF14
LZTS2 GPR162 SYT14 VPS9D1 GJC1 CIRBP SPATA18 IKZF1 MNT NWD1 PGPEP1 GORAB LCN2 MYOG LYST P3H3 TRPV4 DEPDC1 SLC24A3 ARHGDIB ACOT2 PARP2 PITPNM2 CUL1 PPA2
EEPD1 ELP6 LIN37 PPT2 FGF14 LYAR DCAF12 LRRC71 DPH2 MGA PDSS1 EFHC1 ZC3H11A PLEKHA2 GALNT13 KCNIP3 APH1A CTHRC1 LHX9 DLG5 PTPN21 RARB PLCB1 LPP INTS13
RFX4 DNMT1 POLG2 BRWD1 ZNF226 CTSE ASPSCR1 IQGAP2 PARP6 REG4 WDR13 NCAPH CD47 GRIN2C RHOT2 TMEM132A GJD3 POU3F4 MON1B MRC1 HSF2BP SLC7A11 AMOTL2 DGAT2 ARL13B
IQGAP3 GRK5 SLC17A5 PTPRK KDELR1 KCNQ1 ATP6V0A2 TMIE MORN4 HNRNPH3 CRYBB3 NARF ISL2 FBH1 IGSF9B IL17B PWWP3B MEOX1 DCLRE1C TRANK1 DCLRE1A AMHR2 SYK NEU3 ANO1
COLEC10 KIRREL3 EIF2AK2 LINGO3 PDXP ZNF426 SDC3 N4BP2 CDH15 KCNJ4 VWA3A KLHL2 SERTM1 TNXB ERO1A CSNK1G1 CPOX NUP107 RPS19BP1 MOSPD2 SETD2 TMEM196 TVP23B ZC3H18 ANKRD53
KCNN4 HCFC2 NUDT2 ZMIZ1 TRIM6 POLD3 SLC13A2 MRPS10 TNPO1 CDC42BPA USF1 WBP11 PRKCQ YWHAE A4GALT KAT14 MPRIP CADPS2 CLIC1 FBXL5 CHKA SENP6 SYNGR2 MYO1B TP53I11
OLR1 PDLIM1 KDM6B VAMP3 JAZF1 FAM167A PRRT4 CHRNB1 CLTRN CHRNA10 SCN5A CARF PCP4 SPRR3 C1QA EP300 PCED1A SLC45A4 MAPK7 MARCHF7 PRDM16 SAMD8 AQP3 PPIG SGCA
IVNS1ABP BRWD3 DUS3L SNX25 PPP6R3 EDC4 PTH1R SLC29A3 SPINDOC HSH2D WDR44 FAM81A DEUP1 SPRY4 DCTN5 PTPN23 IRF2BP1 TCF4 GATC ATP5PD EMSY S100A8 CASP6 RITA1 TCOF1
CNNM4 DOP1B ODAPH CCDC17 DNHD1 TSKU GABRG2 MRPL48 KLHL29 CYP11A1 HNRNPM CLNK TDRD6 SUGP2 LRP5 MLLT1 CLIP2 NCDN XCR1 MAP3K2 FKBP15 EPHB3 BCL2L14 MINDY2 B2M
THNSL2 NCAN FZD2 CAD SLC27A1 FOXM1 PIP5K1C COL5A1 HEXD C11orf65 MAMSTR OR14J1 IREB2 SMYD5 SARS2 UNC13B DNAH1 SNAP25 MYCT1 EEF2KMT VSIG2 CYREN BSX RNF19A GAPVD1
DUSP29 FAM133B NMD3 GCDH NWD2 ORAI3 C11orf52 CASC3 CEBPD NRM SAMD4B RAC2 CIC
